Organism: Homo sapiens
Source: Harmonizome dataset PFOCR Pathway Figure Associations 2023
Set type: pathway

Genes (27):
- MAPK3 (mitogen-activated protein kinase 3)
- MAPK6 (mitogen-activated protein kinase 6)
- AKT2 (AKT serine/threonine kinase 2)
- MAP2K2 (mitogen-activated protein kinase kinase 2)
- FGFR4 (fibroblast growth factor receptor 4)
- MAP2K4 (mitogen-activated protein kinase kinase 4)
- MAPK12 (mitogen-activated protein kinase 12)
- RPS6KB1 (ribosomal protein S6 kinase B1)
- FGFR3 (fibroblast growth factor receptor 3)
- NRAS (NRAS proto-oncogene, GTPase)
- PIK3CA (phosphatidylinositol-4,5-bisphosphate 3-kinase catalytic subunit alpha)
- MAPK11 (mitogen-activated protein kinase 11)
- EGFR (epidermal growth factor receptor)
- RPS6KB2 (ribosomal protein S6 kinase B2)
- ERBB4 (erb-b2 receptor tyrosine kinase 4)
- FGFR2 (fibroblast growth factor receptor 2)
- AKT1 (AKT serine/threonine kinase 1)
- MAPK13 (mitogen-activated protein kinase 13)
- BRAF (B-Raf proto-oncogene, serine/threonine kinase)
- MTOR (mechanistic target of rapamycin kinase)
- KRAS (KRas proto-oncogene, GTPase)
- MAPK7 (mitogen-activated protein kinase 7)
- HRAS (HRas proto-oncogene, GTPase)
- AKT3 (AKT serine/threonine kinase 3)
- ERBB3 (erb-b2 receptor tyrosine kinase 3)
- MAPK14 (mitogen-activated protein kinase 14)
- ARAF (A-Raf proto-oncogene, serine/threonine kinase)

Set: PMC1855985__F1
Mutational Analysis of EGFR and Related Signaling Pathway Genes in Lung Adenocarcinomas Identifies a Novel Somatic Kinase Domain Mutation in FGFR4 (Pathway Figure Optical Character Recognition, )
Study: PMC1855985
Link: https://pfocr.wikipathways.org/figures/PMC1855985__F1.html
